Relations of Homo sapiens PRR15L in curated interaction databases, through Pathway Commons

PRR15L interacts with KRAS (BioGRID) [PMID 30639242].